Set: Stomach Carcinoma
Species: Homo sapiens
Database: Harmonizome dataset DisGeNET Gene-Disease Associations
Description: A stomach cancer that is located_in the stomach. (Human Disease Ontology, DOID_5517)
Link: https://www.disgenet.org/browser/0/1/0/C0699791
Set type: disease
Association: gene-disease associations curated from genetic association studies
Measurement: genetic association by data aggregation from genome-wide association and other genetic association studies

Genes (3093):
A4GNT, ABCB1, ABCB6, ABCC1, ABCC2, ABCC3, ABCC4, ABCG2, ABI1, ABL1, ABL2, ABO, ABRACL, ACACA, ACE, ACHE, ACKR3, ACLY, ACO2, ACP1, ACP5, ACSL4, ACSS2, ACSS3, ACTB,
ACTN4, ACTR2, ACTR3, ACYP2, ADAM10, ADAM12, ADAM17, ADAM19, ADAM20, ADAM23, ADAM29, ADAM33, ADAM8, ADAM9, ADAMTS1, ADAMTS15, ADAMTS2, ADAMTS4, ADAMTS5, ADAMTS8, ADAMTS9, ADAR, ADARB1, ADCY3, ADD1,
ADGRB1, ADGRE2, ADGRE5, ADGRF1, ADGRL2, ADH1A, ADH1B, ADH1C, ADH4, ADH5, ADH6, ADH7, ADIPOQ, ADIPOR1, ADM, ADORA1, ADORA2A, ADRA1A, ADRA1B, ADRA1D, ADRA2B, ADRB2, AEBP1, AFAP1, AFAP1L2,
AFP, AGA, AGER, AGFG1, AGGF1, AGO2, AGT, AGTR1, AHR, AHRR, AHSA1, AHSG, AICDA, AIF1, AIMP1, AIMP2, AKAP1, AKAP12, AKAP4, AKIP1, AKR1A1, AKR1B1, AKR1B10, AKR1C3, AKT1,
AKT2, AKT3, ALB, ALCAM, ALDH1A1, ALDH2, ALK, ALKBH1, ALKBH5, ALOX12, ALOX15, ALOX5, ALPG, ALPP, AMD1, AMOT, AMY2A, ANAPC1, ANG, ANGPT1, ANGPT2, ANGPTL2, ANGPTL4, ANGPTL6, ANKRD1,
ANKRD36B, ANKRD40CL, ANKRD49, ANKRD9, ANLN, ANO1, ANOS1, ANP32B, ANPEP, ANTXR2, ANXA1, ANXA10, ANXA11, ANXA2, ANXA3, ANXA4, ANXA5, ANXA7, AP2A1, APAF1, APBA1, APBA2, APC, APEX1, APIP,
APLN, APOBEC3A, APOBEC3A_B, APOBEC3B, APOC1, APOE, APP, APPL1, APRT, AQP12A, AQP3, AQP4, AR, AREG, ARF1, ARF6, ARFGEF3, ARHGAP24, ARHGAP26, ARHGAP5, ARHGDIB, ARHGEF2, ARHGEF28, ARHGEF39, ARID1A,
ARID2, ARL2BP, ARL4C, ARL6IP5, ARMCX1, ARNT2, ARPC1B, ARPC2, ARPIN, ARR3, ARSF, ARSI, ASCL2, ASH1L, ASIC1, ASIC2, ASNS, ASPG, ASPN, ASS1, ATAD1, ATAD2, ATF4, ATF7, ATG12,
ATG16L1, ATG4A, ATG5, ATM, ATN1, ATOH1, ATP12A, ATP4A, ATP4B, ATP6V1A, ATP7A, ATR, ATRX, ATXN1, ATXN2L, AURKA, AURKB, AURKC, AVP, AXIN1, AXIN2, AXL, AZGP1, AZIN1, B2M,
BAAT, BAG1, BAG3, BAG4, BAK1, BAMBI, BANF1, BAP1, BARX2, BATF2, BAX, BAZ1B, BBC3, BCAP31, BCAT1, BCHE, BCL2, BCL2A1, BCL2L1, BCL2L10, BCL2L11, BCL2L12, BCL6, BCL6B, BCL9,
BDKRB2, BDNF, BECN1, BGN, BHLHA15, BHLHE40, BID, BIRC3, BIRC5, BIRC7, BLACAT1, BLID, BMI1, BMP1, BMP2, BMP3, BMP4, BMP8B, BMPR1A, BMS1, BMX, BOK, BPNT2, BRAF, BRCA1,
BRCA2, BRD2, BRD4, BRI3BP, BRINP1, BRINP3, BRIP1, BRMS1, BRMS1L, BRS3, BSG, BSND, BST2, BTC, BTF3, BTG1, BTG2, BTG3, BTG4, BTK, BTLA, BTN3A2, BTRC, BUB1, BUB1B,
BUB3, C1orf56, C1QBP, C1QTNF6, C3, C3orf85, C4BPA, C5AR1, CA11, CA8, CA9, CAB39, CAB39L, CACNA2D3, CACUL1, CACYBP, CAD, CADM1, CALCR, CALD1, CALM1, CALM2, CALM3, CALN1, CALR,
CAMKK2, CAMKMT, CANX, CAP1, CAP2, CAPG, CAPN1, CAPN2, CAPRIN1, CAPZA1, CARD10, CARD14, CARD16, CASK, CASP1, CASP10, CASP3, CASP7, CASP8, CASP9, CASR, CAST, CAT, CAV1, CAVIN3,
CBFB, CBLL2, CBR1, CBS, CBX4, CBX5, CBX7, CCAR1, CCAR2, CCDC125, CCDC134, CCDC136, CCDC62, CCDC66, CCDC8, CCK, CCKAR, CCKBR, CCL18, CCL2, CCL20, CCL22, CCL4, CCL5, CCN1,
CCN2, CCN3, CCN4, CCN5, CCN6, CCNA2, CCNB1, CCNB2, CCND1, CCND2, CCNE1, CCNG1, CCNG2, CCNH, CCNJ, CCNO, CCNY, CCR2, CCR4, CCR6, CCR7, CD14, CD151, CD163, CD177,
CD19, CD1D, CD200, CD200R1, CD226, CD24, CD247, CD248, CD274, CD276, CD28, CD33, CD34, CD36, CD40, CD44, CD47, CD55, CD59, CD63, CD68, CD74, CD80, CD81, CD82,
CD8A, CD8B, CD9, CD99, CDC20, CDC27, CDC42, CDC6, CDCA3, CDCA5, CDH1, CDH11, CDH13, CDH17, CDH3, CDH4, CDH5, CDK1, CDK10, CDK12, CDK2, CDK4, CDK5, CDK5RAP3, CDK6,
CDK7, CDK9, CDKL1, CDKL2, CDKN1A, CDKN1B, CDKN1C, CDKN2A, CDKN2B, CDKN3, CDO1, CDX1, CDX2, CEACAM1, CEACAM19, CEACAM3, CEACAM5, CEACAM6, CEACAM7, CEBPB, CELF1, CELF2, CEMIP, CENPF, CENPH,
CENPO, CENPX, CEP55, CERS6, CETN1, CFLAR, CFTR, CGA, CGB5, CHAF1A, CHD1, CHD5, CHD8, CHDH, CHEK1, CHEK2, CHFR, CHGA, CHI3L1, CHPT1, CHRDL1, CHRM2, CHRM3, CHRNA3, CHRNA4,
CHRNA5, CHRNB2, CIAPIN1, CIB1, CIC, CIP2A, CISD2, CISH, CITED2, CKAP4, CKB, CKS2, CLCN3, CLDN1, CLDN11, CLDN18, CLDN2, CLDN23, CLDN3, CLDN4, CLDN6, CLDN7, CLEC1B, CLEC3B, CLEC4M,
CLIC1, CLIC4, CLIP4, CLK2, CLOCK, CLSPN, CLTB, CLU, CMA1, CMIP, CMPK1, CMPK2, CMTM3, CMTM4, CMTM6, CMTM7, CNBP, CNDP2, CNMD, CNN2, CNN3, CNTN1, COASY, COG2, COL10A1,
COL11A1, COL11A2, COL12A1, COL18A1, COL1A1, COL1A2, COL4A1, COL4A2, COL5A1, COL5A2, COL6A3, COMMD3-BMI1, COMT, COP1, COPA, COPB2, COPS6, COPS7A, CORO1A, CORO1C, CORO7, COX5A, COX8A, CPEB1, CPEB4,
CPOX, CPT1A, CPXM2, CRAT, CREB1, CREBBP, CREBRF, CREBZF, CRISP2, CRISP3, CRK, CRKL, CRMP1, CRP, CRTAP, CRYAB, CRYZ, CSAG2, CSAG3, CSE1L, CSF1, CSF1R, CSF2, CSF3, CSF3R,
CSK, CSMD1, CSNK2A1, CSRP2, CSRP3, CST1, CST4, CST6, CSTB, CT83, CTAG1A, CTAG1B, CTBP1, CTBP2, CTCFL, CTHRC1, CTLA4, CTNNA1, CTNNB1, CTNNBL1, CTNND1, CTR9, CTSB, CTSD, CTSE,
CTSF, CTSK, CTSZ, CTTN, CTXND1, CUBN, CUL4A, CUL4B, CUX1, CUX2, CX3CR1, CXADR, CXCL1, CXCL10, CXCL12, CXCL13, CXCL14, CXCL16, CXCL17, CXCL5, CXCL8, CXCR1, CXCR2, CXCR3, CXCR4,
CXCR5, CXCR6, CXXC1, CXXC4, CXXC5, CYBB, CYLD, CYP19A1, CYP1A1, CYP1A2, CYP2B6, CYP2C19, CYP2D6, CYP2E1, CYP2W1, CYP3A4, CYRIB, CYTIP, DAB2, DAB2IP, DACH1, DACT1, DAP, DAP3, DAPK1,
DAPK2, DAPK3, DAXX, DCAF15, DCAF6, DCBLD2, DCC, DCD, DCLK1, DCLRE1C, DCN, DCP1A, DCTN4, DCTN6, DCTPP1, DCX, DDAH1, DDB2, DDC, DDIT3, DDIT4, DDR1, DDR2, DDRGK1, DDX21,
DDX27, DDX5, DDX53, DDX6, DECR1, DEDD, DEFB121, DEFB4A, DEFB4B, DEK, DENND1A, DENND2D, DENR, DERL2, DESI1, DESI2, DEUP1, DGLUCY, DHDDS, DHPS, DHRS11, DHX15, DICER1, DIMT1, DIRAS3,
DIXDC1, DKK1, DKK3, DKK4, DLC1, DLD, DLEC1, DLGAP3, DLGAP4, DLGAP5, DLK1, DLL1, DLL3, DLL4, DMAP1, DNAH11, DNAJC12, DNAJC2, DNASE1, DNER, DNM1L, DNMT1, DNMT3A, DNMT3B, DNMT3L,
DOCK1, DOCK6, DOK1, DOK2, DOK6, DONSON, DOT1L, DPP4, DPT, DPYD, DPYSL3, DRD2, DSC2, DSG2, DSP, DTD1, DTL, DTX1, DUOX1, DUSP1, DUSP4, DUSP5, DUSP6, DUSP9, DYNC1I1,
DYNLL1, E2F1, E2F2, E2F3, E2F5, E2F6, EBAG9, EBF3, EBI3, EBP, ECD, ECE1, ECHS1, ECM1, ECT2, EDN1, EDNRA, EDNRB, EEF1A2, EEF1G, EEF2, EFEMP1, EFNA1, EFNA2, EFNB1,
EFNB2, EFS, EGF, EGFL7, EGFL8, EGFR, EGLN2, EGLN3, EGR1, EGR2, EHF, EHMT1, EHMT2, EIF3A, EIF3B, EIF3D, EIF3H, EIF4A1, EIF4A3, EIF4E, EIF4EBP1, EIF4G3, EIF5A2, EIF6, ELAPOR1,
ELAVL2, ELAVL3, ELF3, ELK1, ELK4, ELMO3, ELP1, EMILIN1, EMP1, EMP3, EMX2, ENAH, ENO1, ENOSF1, ENOX2, EP300, EPAS1, EPB41L3, EPB41L5, EPCAM, EPGN, EPHA1, EPHA2, EPHA3, EPHA5,
EPHA8, EPHB1, EPHB2, EPHB3, EPHB4, EPHB6, EPHX1, EPO, ERAS, ERBB2, ERBB3, ERBB4, ERCC1, ERCC2, ERCC3, ERCC4, ERCC5, ERCC6, ERCC8, EREG, ERGIC1, ERO1A, ERP29, ESCO2, ESM1,
ESR1, ESR2, ESRRG, ETHE1, ETS1, ETS2, ETV4, EXO1, EYA1, EZH2, EZR, F11R, F2, F2R, F2RL1, F2RL2, F2RL3, F3, FA2H, FABP1, FABP3, FABP5, FADD, FADS1, FADS2,
FAF1, FAM107B, FAM3C, FAP, FAS, FASLG, FASN, FAT1, FAT4, FAU, FBLN1, FBLN2, FBP1, FBP2, FBXL2, FBXL5, FBXL7, FBXO11, FBXO2, FBXO24, FBXO31, FBXO32, FBXO45, FBXO8, FBXW5,
FBXW7, FCGR2A, FDXR, FEN1, FERMT2, FES, FEZ1, FEZF1, FGA, FGB, FGF13, FGF18, FGF2, FGF4, FGF7, FGF9, FGFR1, FGFR2, FGFR3, FGFR4, FGG, FGL1, FH, FHIT, FHL1,
FIBCD1, FKBP10, FKBP14, FKBP4, FKBP5, FKTN, FLAD1, FLG, FLI1, FLNA, FLNB, FLNC, FLOT2, FLT1, FLT3, FLT4, FN1, FNDC1, FNDC3B, FOLR1, FOLR2, FOS, FOSB, FOSL1, FOXA1,
FOXA2, FOXC2, FOXD3, FOXF1, FOXF2, FOXI1, FOXJ1, FOXK1, FOXK2, FOXL2, FOXM1, FOXO1, FOXO3, FOXO4, FOXO6, FOXP3, FOXQ1, FOXS1, FPR1, FPR2, FRAS1, FRAT1, FRAT2, FRZB, FSCN1,
FSD1, FSD1L, FSTL1, FTO, FUBP1, FUS, FUT1, FUT2, FUT3, FUT4, FUT5, FUT6, FZD1, FZD10, FZD2, FZD3, FZD5, FZD6, FZD7, FZD8, FZD9, FZR1, G3BP1, GAB1, GABARAPL1,
GABPA, GADD45G, GAGE12B, GAGE12C, GAGE12D, GAGE12E, GAGE12F, GAGE12G, GAGE12I, GAGE7, GAL, GAL3ST1, GALE, GALNS, GALNT1, GALNT2, GALNT5, GALNT6, GAPDH, GAREM1, GAS1, GAS6, GAST, GATA2, GATA3,
GATA4, GATA6, GBA3, GCLC, GDE1, GDF1, GDF15, GDF2, GDF5, GEM, GEMIN2, GFPT1, GGCT, GGH, GGT1, GGTLC1, GGTLC3, GHSR, GID8, GINS4, GIPC1, GIPC2, GIT1, GJA1, GJA4,
GJA8, GJB1, GJB2, GJB4, GJB6, GKN1, GKN2, GLB1, GLDC, GLG1, GLI1, GLI2, GLI3, GLIS2, GLO1, GLS, GLS2, GLUL, GNAQ, GNAS, GNAT1, GNB3, GNL3, GOLGA2, GOLM1,
GOLPH3, GORASP1, GPAA1, GPC3, GPC4, GPER1, GPI, GPNMB, GPR155, GPR35, GPR37, GPR42, GPRC5A, GPX1, GPX2, GPX3, GRAMD1B, GRAP2, GRB7, GREM2, GRHL2, GRIK2, GRIK3, GRIN2B, GRINA,
GRK2, GRN, GRP, GSC, GSDMB, GSDMD, GSDME, GSE1, GSK3B, GSPT1, GSPT2, GSTA1, GSTA3, GSTK1, GSTM1, GSTM2, GSTM3, GSTO2, GSTP1, GSTT1, GSTZ1, GTF2A1, GTF2H1, GTF2H4, GTPBP4,
GTSE1, GUCY2C, GUSB, GZMA, H4C1, H4C11, H4C12, H4C13, H4C14, H4C15, H4C16, H4C2, H4C3, H4C4, H4C5, H4C6, H4C8, H4C9, HACD1, HACE1, HAMP, HAND1, HAS1, HAVCR1, HAVCR2,
HBEGF, HCK, HCRT, HCRTR1, HCST, HDAC1, HDAC2, HDAC3, HDAC4, HDAC5, HDAC6, HDAC7, HDAC8, HDAC9, HDC, HDGF, HECTD4, HELLS, HES1, HES2, HFE, HGF, HHIP, HHLA2, HIC1,
HIF1A, HIKESHI, HINT1, HIPK1, HIPK2, HK1, HK2, HLA-A, HLA-B, HLA-C, HLA-DOA, HLA-DQA1, HLA-DQA2, HLA-DQB1, HLA-DRB1, HLA-E, HLA-F, HLA-G, HLTF, HM13, HMBOX1, HMGA1, HMGA2, HMGB1, HMGB2,
HMGB3, HMGCR, HMGN5, HMMR, HMOX1, HNF1A, HNF4A, HNRNPA1, HNRNPA2B1, HNRNPC, HNRNPD, HNRNPDL, HNRNPK, HNRNPR, HOPX, HORMAD1, HOXA1, HOXA10, HOXA11, HOXA13, HOXA5, HOXA9, HOXB13, HOXB5, HOXB7,
HOXB8, HOXB9, HOXC10, HOXC6, HOXC9, HOXD10, HOXD3, HOXD9, HP, HPD, HPGD, HPGDS, HPN, HPSE, HRAS, HRH2, HS6ST2, HSD11B2, HSD17B1, HSD17B13, HSD17B2, HSD17B7, HSD3B1, HSF1, HSP90AA1,
HSP90AB1, HSP90B1, HSPA12A, HSPA13, HSPA1A, HSPA1B, HSPA2, HSPA4, HSPA5, HSPA8, HSPA9, HSPB1, HSPB2, HSPB3, HSPB8, HSPD1, HSPH1, HTN3, HTRA1, IARS2, ICAM1, ICAM2, ICOS, ICOSLG, ID1,
IDH1, IDH2, IDO1, IDUA, IFI27, IFIT2, IFITM1, IFITM2, IFITM3, IFNA1, IFNA13, IFNAR1, IFNB1, IFNG, IFNGR1, IFNGR2, IFNL2, IFNW1, IFRD1, IFT80, IGF1, IGF1R, IGF2, IGF2BP2, IGF2BP3,
IGFBP1, IGFBP2, IGFBP3, IGFBP5, IGFBP6, IGFBP7, IGSF11, IHH, IKBKB, IKBKE, IKZF3, IL10, IL11, IL12A, IL12RB1, IL12RB2, IL13, IL15, IL16, IL17A, IL17B, IL17D, IL17F, IL17RA, IL17RB,
IL18, IL18R1, IL19, IL1A, IL1B, IL1RN, IL2, IL21, IL21R, IL22, IL23A, IL23R, IL24, IL26, IL27, IL2RA, IL31RA, IL32, IL33, IL33R, IL36RN, IL37, IL4, IL4R, IL6,
IL6R, IL6ST, IL7, IL9, ILF2, ILF3, ILK, ILKAP, IMP3, IMPACT, INCENP, ING2, ING3, ING4, ING5, INHBA, INPP5K, INPPL1, INS, INSIG1, INSL3, INSR, INSYN2B, IPO13, IPO4,
IQGAP1, IQGAP2, IQGAP3, IRAK1, IRF1, IRF2, IRF2BP2, IRF2BPL, IRF3, IRF6, IRF9, IRGM, IRS1, IRX1, ISL1, ISM1, ISX, ISYNA1, ITCH, ITGA1, ITGA2, ITGA3, ITGA5, ITGAV, ITGAX,
ITGB1, ITGB3, ITGB4, ITGB5, ITGB6, ITGBL1, ITIH5, ITK, ITLN1, ITM2B, ITPR3, JAG1, JAK1, JAK2, JAZF1, JRK, JUN, JUNB, JUND, KANK1, KANK2, KAT2A, KAT5, KAT6B, KAT7,
KCND2, KCND3, KCNE2, KCNH1, KCNH2, KCNK9, KCNMA1, KCNQ1, KDM1A, KDM1B, KDM2A, KDM2B, KDM3A, KDM4A, KDM4B, KDM5A, KDM5B, KDM5C, KDM5D, KDM6A, KDM6B, KDM7A, KDR, KEAP1, KHDRBS1,
KHDRBS3, KIF11, KIF14, KIF1B, KIF20A, KIF23, KIF26B, KIF2A, KIF2C, KIFC1, KIR3DL1, KIRREL1, KISS1, KISS1R, KIT, KLF11, KLF12, KLF15, KLF16, KLF2, KLF4, KLF5, KLF6, KLF7, KLF8,
KLF9, KLHL6, KLHL7, KLK10, KLK11, KLK12, KLK13, KLK4, KLK6, KLRC4-KLRK1, KLRK1, KMT2A, KMT2B, KMT2C, KMT2D, KMT5A, KNG1, KNL1, KNTC1, KPNA2, KRAS, KRIT1, KRR1, KRT1, KRT15,
KRT17, KRT18, KRT19, KRT20, KRT23, KRT40, KRT6A, KRT7, KRT8, KRTAP1-1, L1CAM, LAG3, LAMA4, LAMB3, LAMC2, LAMTOR3, LAPTM4B, LARP7, LASP1, LAT, LATS1, LATS2, LAYN, LBP, LBX2,
LCN2, LDHA, LDLRAD2, LEF1, LEMD1, LEP, LEPR, LETMD1, LGALS1, LGALS3, LGALS3BP, LGALS7, LGALS7B, LGALS9, LGMN, LGR4, LGR5, LGR6, LIAT1, LIF, LIFR, LIG3, LIG4, LILRB1, LILRB4,
LIMD1, LIMK1, LIMS2, LIN28A, LIN28B, LINGO2, LIPF, LLGL2, LMAN2, LMLN, LMNA, LMO1, LMO3, LMO4, LMTK3, LMX1A, LNPEP, LOC102724197, LOX, LOXL1, LOXL2, LOXL4, LPA, LPAR1, LPAR2,
LRATD2, LRBA, LRFN2, LRFN4, LRIG1, LRP5, LRP6, LRPPRC, LRRN1, LSR, LTA, LTBP2, LUM, LY6E, LYN, LYPD4, LYPD5, LYZ, LZTFL1, LZTS1, MACC1, MACROH2A1, MAD1L1, MAD2L1, MADD,
MAEL, MAGEA1, MAGEA3, MAGEA4, MAGEA6, MAGEB6, MAGED2, MAGED4, MAGED4B, MAK16, MAL, MALT1, MAML3, MAP1LC3A, MAP1LC3B, MAP2K1, MAP2K7, MAP3K1, MAP3K20, MAP3K5, MAP3K7, MAP3K8, MAP4K1, MAP4K4, MAPK1,
MAPK14, MAPK15, MAPK3, MAPK7, MAPK8, MAPK8IP1, MAPK9, MAPRE1, MAPT, MARCHF1, MARCHF6, MARCHF8, MARCKS, MARCKSL1, MARK2, MARVELD2, MASTL, MAT2A, MBD2, MBL2, MBOAT7, MBTPS1, MCAM, MCAT, MCC,
MCL1, MCM2, MCRS1, MCTS1, MDC1, MDGA2, MDK, MDM2, MDM4, MDP1, MECP2, MED1, MED15, MED19, MED30, MEF2D, MEGF8, MELK, MELTF, MERTK, MET, METTL14, METTL3, MFAP1, MFAP2,
MFN2, MFSD2A, MGAT5, MGMT, MIA, MICA, MICAL1, MICB, MIF, MIIP, MINDY3, MITF, MKI67, MLF1, MLH1, MLKL, MME, MMP1, MMP10, MMP11, MMP12, MMP13, MMP14, MMP2, MMP21,
MMP24, MMP25, MMP28, MMP3, MMP7, MMP9, MMRN1, MMUT, MORC2, MOS, MPC1, MPEG1, MPHOSPH8, MPO, MRAS, MRC1, MRE11, MRFAP1, MRPL28, MRPL33, MRPL39, MRPL41, MRPL58, MSC, MSH2,
MSH3, MSH6, MSI1, MSI2, MSLN, MSMB, MSRB3, MST1, MST1R, MSX1, MSX2, MT-CO1, MT-CO2, MT-CYB, MT-ND3, MT1F, MT2A, MT3, MTA1, MTA2, MTAP, MTBP, MTDH, MTHFR, MTMR2,
MTMR3, MTOR, MTR, MTRR, MTSS1, MTUS1, MTX1, MUC1, MUC13, MUC16, MUC17, MUC2, MUC3A, MUC4, MUC5AC, MUC5B, MUC6, MUL1, MUS81, MUSK, MUTYH, MXD1, MXI1, MYB, MYBL2,
MYC, MYCBP, MYCL, MYCN, MYCT1, MYD88, MYDGF, MYEOV, MYH9, MYLK, MYO5B, MYO6, MYOD1, MYOZ2, MYT1L, MZB1, MZF1, NAB1, NAGLU, NAIF1, NAMPT, NANOGP8, NANS, NASP, NAT1,
NAT2, NBAS, NBN, NCAM1, NCAPG, NCCRP1, NCF2, NCOA1, NCOA3, NCR3LG1, NDC80, NDRG1, NDRG2, NDRG3, NDRG4, NDUFA13, NDUFB6, NECTIN1, NECTIN4, NEDD1, NEDD4L, NEDD9, NEIL1, NEIL2, NEK2,
NEK3, NEK8, NELL1, NEO1, NET1, NETO2, NEU1, NEU2, NEURL1, NEUROD1, NF1, NFE2L2, NFKB1, NFKB2, NFKBIA, NFKBIB, NGF, NGFR, NGLY1, NHERF2, NIBAN2, NID2, NKD2, NKX2-1, NKX3-2,
NLRC5, NLRP2, NLRP3, NLRP6, NME1, NME2, NMI, NNT, NOB1, NOC2L, NOC3L, NOD1, NOD2, NODAL, NOL3, NONO, NOP16, NOP53, NOS1, NOS2, NOS3, NOTCH1, NOTCH2, NOVA1, NOX1,
NOX4, NPC1, NPM1, NPR1, NPTX1, NQO1, NQO2, NR0B2, NR1D1, NR1H2, NR1H3, NR1I2, NR1I3, NR3C1, NR3C2, NR4A2, NR4A3, NR5A2, NRAS, NRG1, NRG2, NRG4, NRP1, NSD2, NT5E,
NTF4, NTHL1, NTN1, NTRK1, NTRK2, NTRK3, NTS, NTSR1, NUAK1, NUAK2, NUCB2, NUCKS1, NUCLEOLIN, NUDT1, NUDT13, NUP37, NUP62, NUP98, NUSAP1, NXF1, NXPE2, NXT1, OARD1, OAZ2, OCLN,
ODAD3, ODAM, ODC1, OGG1, OGT, OIP5, OLFM4, OLFML2B, OMP, OPCML, OPN1LW, OPRD1, OPRM1, ORAI1, OSBPL8, OSM, OSMR, OSR1, OTP, OTUB1, OTX1, P2RX7, P2RY2, P2RY6, P4HA3,
P4HB, PABPC1, PADI4, PAEP, PAG1, PAGR1, PAIP1, PAK1, PAK4, PAK5, PALB2, PAQR3, PAQR4, PARD3, PARP1, PARPBP, PAWR, PAX3, PAX5, PAX6, PAX8, PBK, PBLD, PBX1, PBX3,
PCBP1, PCBP2, PCBP4, PCCA, PCDH10, PCDH17, PCDH7, PCDH8, PCDH9, PCDHB9, PCDHGA9, PCGF2, PCLAF, PCNA, PCSK2, PCSK7, PDCD1, PDCD1LG2, PDCD2, PDCD4, PDCD5, PDCD6, PDCL2, PDE4D, PDGFA,
PDGFRA, PDGFRB, PDHA1, PDIA3, PDIK1L, PDK1, PDK3, PDLIM5, PDLIM7, PDPK1, PDPN, PDRG1, PDSS2, PDX1, PDXK, PDXP, PDYN, PEA15, PEBP1, PEBP4, PECAM1, PEG10, PELI2, PELP1, PER2,
PES1, PFKFB3, PFN1, PGA3, PGAP3, PGC, PGK1, PGR, PHB1, PHF10, PHF2, PHF8, PHLDA1, PIAS1, PIAS3, PIBF1, PIEZO1, PIK3AP1, PIK3CA, PIK3CB, PIK3CD, PIK3CG, PIK3R1, PIK3R3, PIK3R4,
PIM1, PIM2, PIM3, PIN1, PINX1, PIP5KL1, PITPNC1, PITX1, PIWIL1, PIWIL3, PIWIL4, PKD1, PKM, PKMYT1, PKNOX2, PLA1A, PLA2G2A, PLAAT4, PLAGL1, PLAT, PLAU, PLCD1, PLCE1, PLD1, PLEKHO1,
PLG, PLK1, PLK2, PLK3, PLK4, PLOD2, PLS3, PLXNA1, PLXNB3, PLXND1, PMEPA1, PML, PMP22, PMS2, PNMT, PNO1, PNPLA2, PODXL, POLB, POLDIP2, POLDIP3, POLE, POLR1H, POLR2A, POMC,
PON1, PON2, POPDC3, POSTN, POT1, POU2F1, POU2F2, POU5F1, POU5F1B, PPARA, PPARD, PPARG, PPARGC1A, PPAT, PPBP, PPFIA3, PPIA, PPIB, PPIL1, PPM1D, PPM1E, PPME1, PPP1CA, PPP1R12A, PPP1R13L,
PPP1R1A, PPP1R1B, PPP2CA, PPP2R5E, PRAME, PRB2, PRC1, PRDM16, PRDM2, PRDX1, PRDX2, PRDX5, PRKAA1, PRKAA2, PRKAB1, PRKAR1A, PRKCA, PRKCB, PRKCH, PRKCI, PRKCZ, PRKD3, PRKDC, PRKN, PRLHR,
PRMT1, PRMT5, PRMT6, PRNP, PROCR, PROM1, PROX1, PRPF31, PRR11, PRR13, PRRT2, PRRX2, PRSS23, PRSS3, PRSS50, PRSS55, PRX, PRXL2C, PSAP, PSCA, PSD, PSEN1, PSEN2, PSG2, PSIP1,
PSMA1, PSMA7, PSMB8, PSMC3, PSMD1, PSMD10, PSMD2, PSMD4, PSMD9, PSME3, PSPH, PTBP1, PTBP3, PTCH1, PTEN, PTGDR2, PTGDS, PTGER3, PTGER4, PTGR1, PTGR2, PTGS1, PTGS2, PTK2, PTK2B,
PTK6, PTK7, PTN, PTP4A3, PTPA, PTPN1, PTPN11, PTPN14, PTPN3, PTPN4, PTPN6, PTPN9, PTPRC, PTPRCAP, PTPRG, PTPRH, PTPRT, PTTG1, PTX3, PVR, PXN, PYCARD, RAB11FIP2, RAB12, RAB13,
RAB14, RAB18, RAB1A, RAB22A, RAB23, RAB27A, RAB31, RAB32, RAB35, RAB3GAP2, RAB3IP, RAB40B, RAB40C, RAB6B, RABEP1, RABGEF1, RAC1, RACGAP1, RACK1, RAD51, RAD51B, RAF1, RAI14, RALBP1, RANBP9,
RANGAP1, RAP1A, RAP1B, RAP1GAP, RAPGEF3, RAPSN, RARA, RARB, RARRES1, RARRES2, RASAL1, RASAL2, RASGRF1, RASSF1, RASSF10, RASSF2, RASSF6, RASSF7, RASSF8, RASSF9, RB1, RBBP4, RBBP6, RBBP8, RBM14,
RBM14-RBM4, RBM3, RBM4, RBM45, RBM47, RBMS3, RBP2, RBPJ, RBX1, RCAN2, RCC1, RDX, REC8, RECK, REEP5, REG1A, REG3A, REG4, RELA, RELN, REM1, REN, RET, RETN, REV3L,
RFC1, RFC3, RGS18, RGS2, RGS3, RHBDF1, RHOA, RHOB, RHOBTB2, RHOD, RICTOR, RIF1, RIGI, RIOX2, RIPK1, RIPK2, RMC1, RNASE1, RNASE3, RNF138, RNF180, RNF185, RNF19A, RNF2, RNF26,
RNF31, RNF43, RNF6, RNH1, ROBO1, ROBO2, ROBO3, ROCK1, ROCK2, ROMO1, ROR1, ROR2, RORA, RORC, ROS1, RPA3, RPE65, RPL10, RPL11, RPL23, RPL34, RPL6, RPN2, RPRD1B, RPRM,
RPS12, RPS13, RPS15A, RPS27, RPS6, RPS6KB2, RPS7, RPSA, RRAS, RRM1, RRM2, RRS1, RSPO2, RSRC1, RTKN, RUFY1, RUFY3, RUNX1, RUNX2, RUNX3, RXRA, S100A1, S100A10, S100A11, S100A12,
S100A14, S100A16, S100A2, S100A3, S100A4, S100A6, S100A7, S100A8, S100A9, S100B, S1PR1, SACK1B, SACK1D, SAGE1, SALL4, SARM1, SASH1, SAT1, SAT2, SATB1, SATB2, SCAF11, SCGB2A1, SCGB3A1, SCIN,
SCLT1, SCN7A, SCN9A, SCNN1B, SCO2, SCRN1, SCYL1, SDAD1, SDC1, SDF4, SDHC, SEC11A, SEC14L2, SEC62, SELE, SELENOS, SEM1, SEMA3B, SEMA3C, SEMA3E, SEMA4D, SEMA5A, SEMA6A, SEMA6D, SENP3,
SERPINA1, SERPINA10, SERPINA5, SERPINB2, SERPINB5, SERPINB6, SERPINE1, SERPINE2, SERPINF1, SERPINH1, SESN2, SET, SETBP1, SETD2, SETD7, SEZ6L2, SFMBT2, SFN, SFRP1, SFRP2, SFRP5, SGCB, SGCE, SGK1, SGO1,
SGPP1, SGPP2, SGSM3, SGTA, SH2B1, SH3BGRL, SH3GLB1, SHBG, SHC1, SHCBP1, SHH, SHMT2, SIAH1, SIAH2, SINHCAF, SIPA1, SIRT1, SIRT2, SIRT3, SIRT4, SIRT5, SIRT6, SIRT7, SIX1, SKA1,
SKP2, SLC11A1, SLC12A3, SLC12A9, SLC16A1, SLC16A3, SLC16A4, SLC16A7, SLC17A9, SLC19A1, SLC19A3, SLC1A2, SLC1A5, SLC22A1, SLC22A16, SLC22A3, SLC23A2, SLC25A37, SLC26A2, SLC29A3, SLC29A4, SLC2A1, SLC2A4, SLC2A4RG, SLC34A2,
SLC35B4, SLC38A1, SLC3A2, SLC4A1, SLC52A2, SLC52A3, SLC5A5, SLC5A8, SLC60A1, SLC66A1, SLC6A6, SLC6A8, SLC7A1, SLC7A5, SLC8A1, SLC9A1, SLCO2A1, SLCO6A1, SLFN5, SLIT2, SLIT3, SLPI, SMAD1, SMAD2, SMAD3,
SMAD4, SMAD7, SMARCA4, SMARCA5, SMARCB1, SMARCC1, SMARCC2, SMARCE1, SMIM10L2A, SMIM10L2B, SMN1, SMN2, SMO, SMOX, SMR3B, SMUG1, SMURF1, SMYD2, SMYD3, SMYD5, SNAI1, SNAI2, SNCG, SND1, SNRPA,
SNX1, SNX9, SOAT1, SOCS1, SOCS3, SOCS4, SOCS6, SOD1, SOD2, SORBS1, SOSTDC1, SOX1, SOX10, SOX11, SOX12, SOX17, SOX2, SOX4, SOX5, SOX7, SOX9, SP1, SPAG5, SPARC, SPARCL1,
SPART, SPDEF, SPECC1, SPG7, SPHK1, SPINT1, SPINT2, SPMAP2, SPOCD1, SPOCK1, SPON2, SPOP, SPP1, SPPL2A, SPRY2, SPTAN1, SPZ1, SQSTM1, SRC, SRCIN1, SRF, SRI, SRPK1, SRPX2, SRRM2,
SRSF1, SRSF6, SRSF7, SRY, SSH1, SSRP1, SST, SSTR1, SSTR3, SSTR4, ST13, ST14, ST3GAL3, ST6GAL1, ST6GALNAC1, ST7, STAMBPL1, STARD3, STARD8, STAT1, STAT3, STAT4, STAT5A, STAT5B, STAT6,
STAU1, STC1, STC2, STIL, STIM1, STIP1, STK11, STK16, STK24, STK26, STK33, STMN1, STOML2, STRA6, STS, STUB1, STX1A, STYK1, SUB1, SUFU, SUGT1, SULF1, SULF2, SULT1A1, SULT1E1,
SULT2A1, SUMO1, SUSD2, SUV39H1, SUV39H2, SUZ12, SYF2, SYK, SYT1, SYT13, SYT7, SYT8, SYTL2, TAC1, TACC1, TACC3, TACR1, TACSTD2, TAFA5, TAFAZZIN, TAGLN, TAGLN2, TAOK2, TAS1R1, TAS2R38,
TBC1D9, TBK1, TBL1X, TBL1XR1, TBPL1, TBX2, TBX21, TBX3, TCAP, TCEA1, TCF12, TCF21, TCF3, TCF4, TCF7, TCF7L1, TCF7L2, TCHP, TCIM, TCN1, TCTN1, TDG, TEAD1, TEAD4, TEK,
TENM3, TENT5C, TEP1, TERF1, TERF2, TERF2IP, TERT, TES, TET1, TET2, TFAP2A, TFAP2E, TFAP4, TFF1, TFF2, TFF3, TFIP11, TFPI2, TFRC, TGFA, TGFB1, TGFB2, TGFB3, TGFBI, TGFBR1,
TGFBR2, TGIF2, TGM1, TGM2, TH, THBD, THBS1, THBS2, THBS3, THBS4, THRA, THRB, THY1, TIA1, TIAM1, TICAM2, TIGAR, TIGIT, TIMM8A, TIMM9, TIMMDC1, TIMP1, TIMP2, TIMP3, TINCR,
TINF2, TIPE1, TIPE2, TIRAP, TK1, TKT, TKTL1, TLCD3B, TLE1, TLR1, TLR10, TLR2, TLR3, TLR4, TLR5, TLR9, TLX1, TM4SF1, TM7SF2, TM9SF3, TMED7, TMED7-TICAM2, TMEFF2, TMEM100, TMEM106A,
TMEM220, TMEM238L, TMEM41A, TMEM45B, TMEM52B, TMEM8B, TMEM97, TMOD4, TMPO, TMPRSS13, TMPRSS3, TMPRSS4, TNC, TNF, TNFAIP2, TNFAIP3, TNFAIP8, TNFRSF10A, TNFRSF10B, TNFRSF11A, TNFRSF11B, TNFRSF12A, TNFRSF14, TNFRSF19, TNFRSF1A,
TNFRSF1B, TNFRSF4, TNFRSF6B, TNFRSF9, TNFSF10, TNFSF11, TNFSF13, TNFSF13B, TNFSF14, TNFSF15, TNIP1, TNK2, TNKS, TNNI2, TNS4, TOB1, TOP2A, TOX, TOX3, TP53, TP53AIP1, TP53BP2, TP53I3, TP53INP1, TP63,
TP73, TPD52L2, TPI1, TPR, TPX2, TRAF2, TRAF3, TRAF5, TRAF6, TRAPPC9, TRAT1, TRDMT1, TREM2, TRIB3, TRIM13, TRIM14, TRIM16, TRIM17, TRIM23, TRIM24, TRIM25, TRIM28, TRIM29, TRIM3, TRIM31,
TRIM32, TRIM36, TRIM37, TRIM44, TRIM46, TRIM58, TRIM59, TRIT1, TROAP, TRPC1, TRPC6, TRPM2, TRPM7, TRPV4, TRPV6, TSACC, TSG101, TSLP, TSPAN1, TSPAN31, TSPAN8, TSPAN9, TTC33, TTK, TTR,
TUBA4B, TUBB3, TUBGCP5, TUG1, TUSC1, TWIST1, TWIST2, TWSG1, TXN, TXNDC5, TYMP, TYMS, UBA2, UBA52, UBB, UBD, UBE2C, UBE2N, UBE2T, UBQLN1, UBQLN4, UBR2, UBR4, UBR5, UBXN2B,
UCHL1, UFC1, UFM1, UGCG, UGT1A1, UGT1A10, UGT1A4, UGT1A6, UGT1A7, UGT1A8, UGT2B15, UHRF1, ULBP1, ULK1, UMPS, UNC5CL, UPF1, UPK1A, UPP1, UQCRC1, UQCRFS1, URGCP, USF1, USO1, USP10,
USP14, USP22, USP28, USP3, USP33, USP39, USP44, USP47, USP5, USP9X, UTRN, UVRAG, VANGL1, VANGL2, VASH2, VASP, VAV1, VAV2, VAV3, VCAM1, VCAN, VCL, VCP, VDR, VEGFA,
VEGFC, VEGFD, VEZT, VGLL1, VGLL3, VGLL4, VIM, VIP, VIPR1, VLDLR, VPS37A, VPS50, VPS51, VPS52, VSIG1, VSIR, VSTM2L, VSX1, VTA1, VTCN1, VWCE, VWF, WASF2, WASF3, WBP11,
WDHD1, WDR11, WDR20, WDR5, WDR62, WDR83, WEE1, WIF1, WLS, WNK1, WNT1, WNT10A, WNT10B, WNT2, WNT2B, WNT3, WNT3A, WNT5A, WNT6, WNT7A, WNT7B, WNT8B, WNT9A, WRN, WT1,
WWC1, WWC3, WWOX, WWP1, WWP2, WWTR1, XAF1, XBP1, XDH, XIAP, XPA, XPC, XPO1, XRCC1, XRCC2, XRCC3, XRCC4, XRCC5, XRCC6, YAP1, YBX1, YBX3, YEATS4, YES1, YPEL1,
YWHAZ, YY1, ZACN, ZBTB10, ZBTB2, ZBTB20, ZBTB4, ZBTB7A, ZC3H13, ZDHHC14, ZEB1, ZEB2, ZFAND4, ZFHX3, ZFP36, ZFP36L2, ZFP82, ZFP91, ZFPL1, ZFX, ZHX1, ZIC1, ZKSCAN1, ZMAT1, ZMYM1,
ZMYND10, ZNF143, ZNF208, ZNF217, ZNF280B, ZNF3, ZNF331, ZNF382, ZNF418, ZNF471, ZNF609, ZNF654, ZNF664, ZNF70, ZNF703, ZNFX1, ZNRD2, ZNRF3
